GO term: ISWI-type complex
Species: Homo sapiens
Database: Gene Ontology annotations
Description: Any nuclear protein complex that contains an ATPase subunit of the imitation switch (ISWI) family. ISWI ATPases are involved in assembling chromatin and in sliding and spacing nucleosomes to regulate transcription of nuclear RNA polymerases I, II, and III and also DNA replication, recombination and repair.
Identifier: GO:0031010
Parent terms: is a SWI/SNF superfamily-type complex
Child terms with annotated genes: CHRAC (4); NURF complex (7); ACF complex (2); RSF complex (2); WICH complex (2); NoRC complex (2); CERF complex (4)
Aspect: cellular component
Evidence codes: IEA electronic annotation

Genes annotated directly (2):
- CECR2 (CECR2 histone acetyl-lysine reader): part of, IEA
- SMARCA5 (SNF2 related chromatin remodeling ATPase 5): part of, IEA

Further genes annotated to more specific terms (13):
BAZ1A, SMARCA1, BAZ2A, CHRAC1, RSF1, POLE3, BPTF, BACC1, RBBP7, RBBP4, LUZP1, BAZ1B, HMGXB4
